Organism: Homo sapiens
Source: Harmonizome dataset MiRTarBase microRNA Targets
Set type: microRNA
Association: target gene-microRNA associations from low-throughput or high-throughput microRNA targeting studies
Measurement: association by data aggregation

Genes (1146):
AAAS, AADAT, ABCB7, ABCC1, ABCC4, ABCF1, ABCF2, ABHD10, ABHD2, ABL2, ACBD5, ACOT8, ACP2, ACTB, ACTG1, ACTMAP, ACTN1, ACTN4, ACTR1A, ACVR2A, ADAD2, ADGRE5, ADGRL1, ADK, ADSS2,
AFG2A, AFG3L2, AGER, AGK, AGO2, AGPAT5, AGRN, AHCYL1, AHCYL2, AHNAK2, AIFM2, AIMP1, AK2, AKAP13, AKT3, ALDH18A1, ALDH2, ALG2, ALG3, ALKAL2, AMER1, AMOT, AMPD1, ANAPC13, ANAPC16,
ANKLE2, ANKRD17, ANPEP, AP2A1, AP2B1, AP2M1, AP3D1, APLNR, APP, AQP12B, ARG2, ARHGDIA, ARL10, ARL2, ARL2BP, ARL3, ARMCX2, ARPC5L, ASB6, ASCC3, ASH1L, ASNS, ASPH, ASPNAT, ASXL2,
ATAD5, ATF7, ATG14, ATG9A, ATL2, ATOX1, ATP13A3, ATP5F1A, ATP5F1C, ATP5MC3, ATP5MK, ATP6V0E1, ATP6V1B2, ATP6V1E1, ATP8A2, ATXN2L, ATXN7L3, AUP1, AURKB, AVL9, AXIN2, B4GALT1, BAG6, BAMBI, BAZ1B,
BCAS2, BCCIP, BCL11B, BCL2, BEX3, BFAR, BMI1, BMS1, BNC2, BPNT2, BRAT1, BRCA1, BTAF1, BTBD2, BTF3, BTG2, BTRC, BYSL, BZW1, C17orf75, C1orf21, C1orf56, C2orf42, C8orf44, CA12,
CAAP1, CABIN1, CACNA2D1, CACNB2, CADM1, CALR, CALU, CAMK2G, CAMKK2, CAMKV, CAMSAP1, CAMSAP3, CAPRIN1, CAPZA2, CARD10, CARD19, CARD8, CASK, CCDC59, CCND1, CCND2, CCND3, CCNE1, CCNE2, CCNT2,
CCPG1, CCT3, CCT6B, CCT8, CD274, CD44, CD55, CDADC1, CDC123, CDC14B, CDC20, CDC23, CDC25A, CDC27, CDC37, CDC37L1, CDC5L, CDCA4, CDCA8, CDIPT, CDK17, CDK5RAP1, CDK6, CDK9, CDKN2A,
CDS2, CDV3, CENPF, CEP55, CEP63, CFAP45, CFL2, CHD3, CHERP, CHORDC1, CHP1, CHPT1, CHUK, CIAO2B, CIB1, CKAP5, CLASP1, CLIP2, CLNS1A, CLTC, CLUH, CMPK1, CNN3, CNNM2, CNOT7,
CNP, CNPY3, COA6, COA7, COL4A1, COL4A2, COMMD10, COMT, COPS5, COPS7B, COQ3, COXFA4, CPAP, CPNE8, CPSF7, CPT1A, CREB3L2, CREBL2, CRHBP, CRKL, CSDE1, CSGALNACT1, CSHL1, CTSD, CUL4A,
CXorf38, CYB561A3, CYB5R1, CYCS, CYP26B1, CYP27B1, DAP3, DCAF13, DCAF7, DCUN1D5, DDHD2, DDN, DDX21, DDX31, DDX3X, DDX3Y, DDX41, DDX52, DDX54, DDX6, DEMA1, DESI1, DHTKD1, DHX30, DHX35,
DHX36, DHX37, DHX38, DHX8, DIABLO, DICER1, DIPK1A, DIXDC1, DKC1, DLC1, DLD, DMAP1, DMD, DMTF1, DNAAF5, DNAJA1, DNAJA2, DNAJA4, DNAJB1, DNAJB4, DNAJC1, DNAJC15, DNAJC2, DNAJC9, DNTTIP2,
DOCK5, DOCK9, DSP, DTD1, DUSP14, E2F3, E2F7, EARS2, ECHDC1, ECPAS, EDC3, EDC4, EEF1A1, EEF1G, EEF2, EEF2K, EFNB2, EGFR, EGLN2, EIF1, EIF2A, EIF2B2, EIF2B5, EIF3A, EIF3C,
EIF3CL, EIF3E, EIF3F, EIF3H, EIF3K, EIF3M, EIF4B, EIF4E, EIF4G1, EIF4G3, EIF5, EIF5B, ELAC2, ELOVL1, ELOVL5, ELP3, EMC6, EML4, EN2, ENPP4, ENTREP3, ENY2, EOLA2, EPC1, EPHA2,
ERLIN2, ETFRF1, EXD2, F2, FAM168A, FAM89A, FASTKD1, FASTKD2, FASTKD4, FAT2, FAT3, FBXL18, FBXO3, FBXO41, FBXW11, FBXW7, FDXR, FECH, FEM1C, FGF2, FLCN, FLNA, FNBP1, FNDC3B, FNTA,
FSCN2, FTH1, FTL, FURIN, FYRD1, G3BP2, GABARAPL1, GALNT3, GALNT7, GARS1, GATAD2A, GCC1, GEMIN4, GEMIN5, GFM1, GFPT1, GLB1L3, GLRX, GLT8D1, GNAL, GNB1, GNB2, GNL3L, GOLGA5, GOLGA7,
GOLPH3L, GOLT1B, GOT2, GPAA1, GPAM, GPATCH4, GPR157, GPR180, GPR55, GRB2, GRPEL2, GRWD1, GSTM4, GSTT2B, GTF2H1, GTF3C1, GTF3C2, GTF3C3, GTF3C4, GTPBP1, GTPBP4, GTPBP8, H1-2, H2AC14, H2AX,
H2BC12, H2BC21, H2BC4, H3-3B, H4C2, HACE1, HAPSTR1, HARS1, HARS2, HAUS3, HDHD2, HDHD5, HEATR1, HEATR3, HELZ, HERC6, HIGD1A, HM13, HMGA1, HMGN1, HMOX1, HNRNPA2B1, HNRNPDL, HNRNPF, HNRNPL,
HOXA3, HOXD13, HSD17B8, HSDL2, HSP90AA1, HSP90B1, HSPA1A, HSPA1B, HSPA4L, HSPA5, HSPA8, HSPA9, HSPBP1, HSPD1, HSPH1, HTRA1, HTT, HYAL3, IARS1, IBTK, IDH3A, IDS, IER3IP1, IFNG, IFRD1,
IFRD2, IFT74, IGF2R, IGSF1, IKZF4, IL36RN, IMPDH2, INF2, INO80D, INTS5, IPO11, IPO4, IPO5, IPO7, IPPK, IRAK3, IRS4, ITGA2, ITGB4, IVNS1ABP, IWS1, JAK2, JARID2, JUN, KANSL3,
KATNAL1, KCNC4, KCND3, KCNG3, KCNN4, KCNS2, KDM2A, KDSR, KIAA2013, KIDINS220, KIF14, KIF1B, KIF23, KIF2A, KIF2C, KIF5A, KIF5B, KIN, KLF14, KLHL34, KMT2A, KPNA1, KPNA2, KPNA3, L1CAM,
LAMB1, LAMB3, LAMC1, LAMP2, LAMTOR1, LAMTOR2, LAMTOR3, LAMTOR4, LAMTOR5, LAPTM4B, LARP1, LARP4, LATS1, LIG4, LIMA1, LIN7C, LMAN2L, LMF2, LMO7, LMTK3, LONP1, LONRF2, LRPPRC, LSG1, LSM10,
LSM5, LUC7L, LUZP1, LY6K, LYAR, LYPD2, LYPLA2, LYSET, MACF1, MAIP1, MALSU1, MAP3K7, MAP4, MAP7, MARCHF6, MARS1, MCL1, MCU, MDN1, MED12, MED13, MED24, MEGF8, MEPCE, MERTK,
METAP2, MFN2, MGAT4A, MIB1, MICU2, MIS12, MIX23, MKI67, MLF2, MLLT1, MLLT11, MLLT6, MMP25, MMS19, MOB3C, MORF4L1, MOV10, MPDU1, MRC2, MRFAP1, MRM3, MRPL1, MRPL10, MRPL12, MRPL20,
MRPL21, MRPL3, MRPS10, MRPS14, MRPS2, MRPS23, MRPS25, MRPS31, MRPS35, MRRF, MSH2, MSL3, MT-CO1, MTHFD1L, MTHFD2, MTHFR, MTNAP1, MTOR, MYB, MYO19, MYO5A, MYO5B, N4BP1, NAA10, NAA15,
NAA25, NACA, NALF2, NAMPT, NAPG, NARF, NARS1, NARS2, NAV2, NCAPD2, NCAPG, NCKAP5L, NCOR2, NDUFA9, NDUFAF4, NEMF, NEURL4, NFKB1, NHLRC3, NIBAN2, NIN, NISCH, NLE1, NMD3, NOB1,
NOC3L, NOC4L, NOL11, NOP10, NOP14, NOP53, NOTCH2, NPR3, NPRL3, NR1I2, NRP1, NRXN1, NSF, NSUN2, NT5C3A, NT5DC1, NT5DC2, NTHL1, NUDT3, NUFIP2, NUP155, NUP160, NUP50, NUP98, NXPH2,
OGDH, OIP5, OMA1, ONECUT2, ORAI2, OSBPL3, OSGEPL1, OTOL1, OTUD7B, OTULIN, OXNAD1, PA2G4, PABIR1, PABIR2, PABIR3, PABPC4, PACSIN3, PAFAH1B2, PAG1, PAGR1, PAK1IP1, PANX1, PAPOLG, PAQR3, PCDHGB4,
PCK2, PCMT1, PDCD4, PDCD6IP, PDE3B, PDE4D, PDF, PDHX, PDIA6, PDK4, PDLIM5, PDPR, PDXK, PEDS1-UBE2V1, PELO, PEX14, PGLYRP1, PHC3, PHEX, PHF19, PHIP, PHKA1, PHKB, PHLDA2, PHLDB2,
PI4K2B, PIM1, PIP4K2B, PIP4P1, PISD, PLAG1, PLAUR, PLCXD2, PLD3, PLEC, PLEKHM2, PLEKHN1, PLK1, PLRG1, PLSCR4, PMS1, PNN, PNP, PNPLA6, POFUT1, POLB, POLDIP2, POLR1C, POLR2A, POLR3A,
PON2, POTEF, PPA1, PPAN, PPIF, PPM1D, PPP1R11, PPP2R1A, PPP2R1B, PPP2R5C, PPP4R3B, PPP6C, PPT1, PRDM4, PRELID3B, PRIM1, PRKAB2, PRKAR1A, PRKAR2A, PRNP, PRPF8, PRPSAP1, PRR12, PRR3, PRRC2C,
PSAT1, PSMC1, PSMC2, PSMD11, PSMD12, PSME3, PSME4, PSPH, PTCD3, PTGS2, PTPDC1, PTPN18, PTPN3, PTPRJ, PTPRT, PTRH1, PUM1, PURA, PVR, PYGB, QSOX2, RAB12, RAB1A, RAB1B, RAB21,
RAB23, RAB30, RAB9B, RABGGTB, RACGAP1, RAD51C, RAN, RANGAP1, RARS1, RBM15B, RBM28, RBM6, RBMS1, RBMS3, RCC1L, RCL1, RECK, RFK, RFT1, RHOF, RHOT1, RIC1, RIDA, RIF1, RIMS3,
RIOK3, RIOX2, RMDN1, RNASEL, RNF111, RNF144B, RNF149, RNF217, RNMT, ROGDI, RP1L1, RPH3AL, RPL10, RPL10L, RPL12, RPL13, RPL14, RPL21, RPL27A, RPL3, RPL30, RPL31, RPL4, RPL5, RPL6,
RPL9, RPLP0, RPLP1, RPRD1B, RPRD2, RPS12, RPS17, RPS2, RPS24, RPS25, RPS27, RPS3, RPS3A, RPS6, RPS6KA3, RPS6KB1, RPSA, RRP12, RRP15, RRP36, RRP9, RSL1D1, RTN4, RUNDC3B, RUNX1T1,
S100A14, SACM1L, SALL1, SARS1, SART1, SAV1, SBF1, SCAF4, SCAMP3, SDHAF2, SEC11A, SEC24A, SEC24B, SEC61A1, SEC61A2, SEH1L, SELENOI, SEMA4C, SENP6, SERBP1, SERINC5, SERPINB5, SERPINE2, SETD1B, SETD5,
SF3A3, SF3B3, SFXN1, SGK3, SGTA, SHOC2, SIPA1L2, SIRT4, SKAP2, SLC11A2, SLC12A2, SLC16A3, SLC19A1, SLC1A5, SLC25A22, SLC25A32, SLC25A38, SLC25A39, SLC25A6, SLC27A4, SLC29A1, SLC30A1, SLC35A1, SLC35A4, SLC35B2,
SLC35B3, SLC38A1, SLC38A2, SLC38A5, SLC39A10, SLC39A14, SLC3A2, SLC4A1AP, SLC4A2, SLC7A1, SLC7A5, SLC9A2, SLC9A6, SLFN13, SLIRP, SMAD1, SMAD5, SMAD7, SMARCA4, SMPD4, SMURF2, SND1, SNRPA1, SNRPB2, SNRPC,
SNX12, SNX15, SNX16, SNX6, SOCS2, SOCS5, SON, SOWAHC, SP1, SPATA2, SPCS3, SPEN, SPOUT1, SPRED1, SPRYD3, SPTBN2, SPTLC1, SQSTM1, SRP19, SRP68, SRP72, SRPK1, SRPRA, SRPRB, SRSF1,
SSU72, STAU1, STEAP3, STIP1, STK33, STK38, STRAP, STT3B, STX4, STXBP3, SUCLA2, SUPT16H, SUPT5H, SYF2, SYNJ1, SYPL1, SYT11, SZRD1, TACO1, TAF15, TAF9, TASOR, TBL3, TBP, TCFL5,
TCP1, TDRD3, TELO2, TEP1, TERF2IP, TES, TEX15, TFAP2A, TFAP4, TFPI, TFRC, TGFBI, TGOLN2, THAP7, THEM4, TIA1, TIGD3, TIMM10B, TIMM13, TIMM17A, TIMP3, TLE4, TLK1, TMBIM6, TMCC1,
TMED1, TMED7, TMEM100, TMEM109, TMEM126A, TMEM154, TMEM168, TMEM245, TMEM255A, TMEM41A, TMEM43, TMEM87A, TMTC3, TNFAIP2, TNFRSF10A, TNFRSF12A, TNFSF9, TNK1, TNPO1, TNPO3, TNRC6B, TOMM34, TOR1A, TOR4A, TOX4,
TP53, TPBG, TPI1, TPM3, TPPP3, TPT1, TRAF4, TRAP1, TRIM32, TRIM4, TRIM44, TRMT1, TRMT10C, TRUB2, TSPAN3, TSR1, TTC1, TTC17, TTF2, TTLL12, TUBA1A, TUBA1C, TUBB, TUBB3, TUBB4B,
TUBGCP2, TXLNG, TXN2, TXNL1, UBE2C, UBE2Q1, UBE2S, UBE2V1, UBE2Z, UBE4A, UBFD1, UBN2, UBXN2B, UFC1, UFSP2, UGDH, UGP2, UGT8, ULK1, UNG, UQCC3, USP15, USP42, USP53, USP7,
USP8, USP9X, UTP14A, UTP15, UTP20, UTP23, UTP25, UTP3, UTP4, UXT, VAMP8, VASN, VCL, VEGFA, VEZT, VIM, VKORC1, VMA21, VMP1, VPS45, VPS4A, VTI1B, WARS1, WBP11, WDR18,
WDR3, WDR43, WDR5B, WDR75, WEE1, WIPF1, WNT3A, WNT5A, WT1, XKR8, XPNPEP3, XPO1, XPO4, XPO6, XPO7, XPOT, XYLT1, YARS2, YBX1, YBX3, YIF1B, YIPF2, YIPF4, YTHDC1, YWHAH,
ZBTB2, ZBTB34, ZC3H11A, ZFHX3, ZFPL1, ZNF207, ZNF280C, ZNF384, ZNF559, ZNF598, ZNF622, ZNF638, ZNF644, ZNF791, ZNF827, ZNRD2, ZNRF3, ZRANB1, ZRANB2, ZYX, ZZEF1

Set: hsa-miR-16-5p
Link: http://mirtarbase.mbc.nctu.edu.tw/php/detail.php?mirtid=MIRT000266
